Organism: Mus musculus
Source: MSigDB 2026.2.Mm, Mammalian Phenotype Ontology

Members (30):
Abhd17b, Aqp11, Bmp4, Catsperz, Ccdc191, Chrm3, Chrna3, Diaph3, Dync1li1, Emc8, Fam163a, Fgf7, Flna, Foxc1, Grm6, Hps6, Jmjd1c, Lgr4, Lpcat1, Mitf, Ncald, Nrg1, Pax6, Pdc, Phox2b,
Sdc4, Smoc1, Trpm1, Vopp1, Zfp329

Gene list: MP_MYDRIASIS
increased diameter of one or both central circular aperture of the iris through which light rays enter the eye
Exact source: MP:0002546
